# regulation of Arp2/3 complex-mediated actin nucleation

Organism: Xenopus laevis
Source: Gene Ontology annotations
Aspect: biological process
Evidence codes: IEA electronic annotation

Any process that modulates the frequency, rate or extent of actin nucleation mediated by the Arp2/3 complex and interacting proteins.

Genes annotated directly (2):
- ap1ar.S (adaptor related protein complex 1 associated regulatory protein S homeolog): acts upstream of or within, IEA
- ap1ar.L (adaptor related protein complex 1 associated regulatory protein L homeolog): acts upstream of or within, IEA

Identifier: GO:0034315
Parent terms: is a regulation of actin nucleation
Regulates: regulates Arp2/3 complex-mediated actin nucleation
